ZFPM2 (zinc finger protein, FOG family member 2)
Homo sapiens, ChEA3, Enrichr query co-occurrence library

Content: the 300 genes that most often appear with the factor in gene lists submitted for enrichment analysis

Co-occurring genes (297):
DLEC1, PXDN, PTPRD, SLIT2, SERPINB8, TCF7L2, ZEB2, NFIB, MEF2C, FBN1, ROBO1, CXCL10, TIMP3, SLIT1, NFIA, CDH11, RUNX1T1, SULF1, CCN2, MEIS2, DPYSL3, LPAR1, VCAN, RBMS3, CDH13,
DDR2, DCN, CXCL12, PCDH7, LTBP1, FN1, COL5A1, BNC2, ADAM12, FLRT2, DCLK1, BHLHE40, THBS1, EGR1, RELN, PDGFRA, FGFR1, COL1A2, NCAM1, CACNA2D1, CDH2, COL5A2, COL3A1, LAMA2, ADAMTS1,
NRP1, FAT4, NEGR1, THBS2, ZEB1, EBF1, EFEMP1, KIF26B, CELF2, FOS, SLC8A1, PTP4A3, IGFBP5, CADPS2, IGFBP3, PCDHB16, GJA1, KLF4, SOX5, SEMA5A, LRIG1, DPYSL2, LHFPL6, NCOA3, TGFB2,
PRKG1, ANK2, CCN1, AKAP12, TNC, NRG1, MMP2, GPC6, COL1A1, CYP1B1, SEMA3C, MEIS1, EPHA3, SPOCK1, CCDC80, SPARC, PCDH9, NR2F2, COLEC12, ZFHX4, COL4A1, ROBO2, CAV1, KIT, HHAT,
PRRX1, SYNE1, PTPRM, NELL2, LDB2, EDIL3, CALD1, KCNMA1, COL6A3, NBEA, COL12A1, ANGPT1, VCAM1, CAVIN2, NPRL3, HMCN1, HDAC9, NTM, IGF1, GHR, RCAN2, SMIM29, PLXNA4, TENM4, AURKB,
TSHZ3, TRPS1, SEMA6D, POSTN, SERPINF1, PDE4D, GLI3, EDNRA, INHBA, FBN2, COL14A1, FST, PDZRN3, CACNA1C, PLPP3, ETV1, DACT1, MAP1B, TNS1, SGK1, NR2F1, COL4A2, TGFBR3, CCND2, ABCA1,
EPHA4, GAS7, PALLD, ENPP2, LOX, ADGRL3, MECOM, CACNA1A, DMD, LUM, WNT5A, COL15A1, BASP1, SLC4A4, SDC2, PLCB1, SEMA3A, FBLN1, ADGRL2, DUSP6, EDNRB, NAV3, TGFBI, MATN2, MYLK,
NR3C2, CFH, ZBTB16, PTN, SOX9, MMP16, LPL, ADAMTS5, RYR2, GEM, ETS1, NAV2, SYT1, AFF3, PLCB4, SNAI2, PDE1A, VIM, SFRP1, NRXN3, LIFR, RND3, CREB5, FBLN5, SORBS2,
RORA, COL8A1, AUTS2, EFNA5, LOXL2, TOX, EPHA7, OSER1, ACTA2, PBX1, PTGS2, BMPER, MGP, NTRK2, PDGFC, BDNF, SLC24A3, HOOK2, FSTL1, SATB1, RBFOX1, RUNX1, COL11A1, HAS2, PCSK5,
NR4A2, OLFML3, PDE4B, CRIM1, THSD7A, TIMP2, RGS2, PIK3R1, ZBTB20, KCTD12, PRUNE2, PKIA, JUN, IGFBP7, LAMA4, PAPPA, PPARGC1A, CCL2, CDH6, EFNB2, FHL2, CHD6, LEF1, MITF, SERPINE2,
TINAGL1, PLXDC2, PCDH18, MN1, NUAK1, COL6A1, ID4, MYC, PDE10A, FHOD3, SERPINE1, PXMP2, LTBP3, KALRN, ERBB4, BCL2, GFRA1, MME, CNTN1, PRICKLE1, IRS1, EGFR, MAF, CLSTN2, TENM2,
FERMT2, COL16A1, GRB10, PRKD1, PRKAR2B, LAMB1, S1PR1, PLXNA1, FOXP2, ANK3, SLC1A3, SORCS2, BICC1, CLU, PTX3, MRTFA, MLF2, RNF150, GAS1, PDZD2, BMP2, NFIX
